Piriform area, pyramidal layer
Mus musculus (genes given as human orthologs), Harmonizome dataset Allen Brain Atlas Adult Mouse Brain Tissue Gene Expression Profiles

Set type: tissue
Association: gene-tissue associations by differential expression of gene across tissues
Measurement: gene expression by in situ hybridization

High expression (264):
PHYHIPL, TAFA2, DKK2, RRAD, GPR162, BCL7C, CCNE1, PLXND1, NEGR1, NMT2, DNAJC10, HS3ST1, FBXO34, PHF21B, SERINC1, ERC2, IRAG2, MUC20, EPHA10, RTN4, TFEC, FUT2, PDZRN3, SLC30A3, EPHA5,
ZNF366, FBXO45, HIPK4, CASP3, ZNF697, PPP2R2C, NVL, UGT2B10, NANOS2, LRRIQ1, NR0B1, ZNF777, RNF130, PID1, TYROBP, CNTN5, PEX5, SNX18, TXNDC15, PDGFA, PCSK9, NWD2, CCKBR, MICAL1, TRIM60,
HIP1, LRRC57, GPATCH1, GUCY1A2, PPFIBP1, DDA1, NSUN5, SNCB, TSPEAR, MXD4, LIPG, MYH3, PCIF1, CMPK1, ARPP21, AP3S1, CYTIP, PPP2CA, ST14, GIPC1, TAS2R42, SELENOW, DKKL1, ACTR2, PRKCQ,
C5orf52, RTN1, IRX6, ANKEF1, SPEG, PTN, MCEE, ZNF410, CSRNP2, NPBWR1, FBXO6, EPHA3, PRKCI, KLK5, C1QTNF4, SCUBE1, EPHA6, IL12A, DISC1, ACKR1, TENM4, C10orf62, SAMD4B, ZNF469, PSRC1,
RPRM, MBLAC2, MED10, HACE1, PRPF39, ADAMTS8, ABCG8, KCTD11, BBIP1, EIPR1, APOB, FAM163B, OTUD6A, ENDOU, PACSIN1, GASK1A, TOMM6, MMADHC, SLC17A4, FIS1, GTPBP2, TMEM120B, SIGLEC10, CEP95, VSTM2B,
PDE4B, CDIPT, ROBO2, COMMD10, CARM1, UBQLN4, JPT1, MCRS1, USP16, FAM3C, DAB1, KCNJ4, CDC42SE2, RSRC1, DOCK3, VGF, NAB1, TMEM247, FHL2, INTS6L, FEM1A, CDHR1, ACTG1, ECD, ZFAND5,
ACER1, AK9, LANCL2, UBE2Q1, PKNOX2, JAZF1, PKN1, ARHGDIA, FILIP1, MTARC2, NAGK, PGBD1, RARS2, FYB2, IRF2BP1, ZBTB48, PRICKLE2, MAT2B, PSMB5, POLR2E, LRRC66, OLFM1, IL27, ZNF148, SEPTIN5,
RGS14, TCTN2, SLC22A1, TSPAN13, A1CF, ADORA2B, SPPL2C, CENPT, HAS2, DLG1, ILF2, IGF2BP2, EFTUD2, SYP, SSX2IP, HMGCR, NPEPL1, STX1A, TTC9B, BRPF3, UBE2W, TWIST1, CRTC2, DAB2IP, PRPH,
CHRND, C12orf71, BCDIN3D, SEC63, ABHD16A, ACTN4, WSB2, ZNF446, KICS2, IL34, ELP6, FRZB, VIPAS39, XRCC6, NPM2, FBF1, CD19, PADI1, FGD2, CDK7, SMPD4, GCK, INS, XKR7, LACTB,
POC1A, PPP4R1, AMBP, MSTN, KLHL41, FUT1, RPS6KB1, ITGAV, POLR2K, TSSK2, MRPL44, NABP2, LAMC2, SLC68A1, NDST4, SWI5, PCNX2, TPPP2, REEP2, JMJD4, LSM14B, HSD17B14, ELMO2, FAT1, ROR2,
SHANK2, FRAS1, SLC9A9, WDR47, RAB43, TAOK1, TNPO2, NRTN, HRAS, OAZ3, B3GAT1, ADD1, SORBS2, WDR45B

Low expression (497):
MAEL, ZNF559-ZNF177, ATP7B, ITGA8, TAS2R13, NKAIN3, GJB6, HCCS, OR51S1, HYAL4, ACADL, AGBL1, ARHGAP12, PHLDB2, RP1, SYT8, KRTDAP, AP5B1, P2RX6, HYKK, EPCIP, CAMP, PALS2, SLC25A34, ADGRV1,
IQSEC1, PCOLCE, ANKRD55, TRMU, AHNAK, OR3A3, KCTD5, PREX2, WNT2B, MTUS2, CLDN7, SLC16A3, CCDC61, IFNK, RTTN, FANCC, KCTD8, PLD5, CD151, ADGB, TAOK2, STK36, TMEM190, SREBF1, AVP,
ITGA3, NKAIN4, P4HB, SPAST, ITIH3, PRKRA, MSTO1, ZPBP, CXCL6, CFL2, NEMP1, OR51E1, ODF4, SLC4A9, C8orf58, SLC25A10, MICALL2, ZNF566, CREBL2, MEX3C, TPCN2, TMEM41A, KRT81, ZAN, SCNM1,
DDIAS, AGMO, TXNRD1, TEAD1, ATP7A, HORMAD1, MAGEA11, MTHFD1, OR51A7, CTIF, NRBP1, DLEC1, AVPR2, SAMD3, CAPN2, CD46, CCDC146, USP40, SPO11, TIE1, ETNPPL, DDX55, RASSF4, IGSF5, CSHL1,
LMTK1, ZNF726, TSPAN8, ANKRD22, NUPR2, MTM1, ERMARD, CABYR, MC3R, FBXL13, KNDC1, TSPAN12, KCNG2, CA13, LYZ, HCN4, KCNJ8, FERMT3, AICDA, CTRC, CLDND2, DENND4B, CLK1, CRYGN, RALGDS,
TUBB1, NTN4, PLG, SEC31B, LSM6, CSRP2, ZNF605, PIK3CA, UBE2L6, DDX31, CRYGD, SMC6, GGACT, NUBPL, SMARCD2, ZBTB49, CMTM8, GIP, DTL, CD63, ANXA1, IFT70B, GHRH, SEMA4G, ZNF567,
LGR4, CSF1, HOPX, CCDC38, SLC39A13, SERPIND1, NXPE2, RGS9BP, GNPDA2, PRDX1, PROM2, MAOA, AK4, MRPS11, AIF1, CXXC4, SPTSSB, KAT2B, SFXN5, LCN9, LOC101928991, MROH7, TTC38, USP51, TSC22D3,
ADAM30, CLIC3, NEURL2, RPS15A, CDH5, PNKD, CES4A, LRRC3C, ALDH5A1, SNTB1, RBL2, PDCD1LG2, TAFAZZIN, SCAF11, HEMK1, DMP1, GFRAL, ITGB3BP, RPL12, P3H2, HYCC2, DIO1, GPC4, TTC4, OSBPL7,
MTHFS, CDH19, SORBS3, PRR5L, LAPTM4A, TAF9B, LY86, RAB20, SETBP1, WNT6, SYT15, SLC25A13, REG1B, ALDOC, SERPINF1, ATP11A, DNMT3B, GRAMD2B, PMP22, COL4A5, AGTRAP, MRPS15, LYRM9, BCAM, TTK,
KHDRBS2, C1orf50, SPSB2, FZD6, VWCE, MAVS, ZNF689, SLC1A7, AKAP12, OR2B11, RASSF8, MAP3K1, CPXM1, HPGD, HVCN1, CFH, ISCA2, SLC22A8, ATP13A5, EDIL3, CP, ADIPOR2, AIG1, MAD2L1, FANCM,
TVP23A, EXD1, OR6N1, HJURP, DCST1, ABHD10, RAB21, GET1, LPXN, DENND2B, OR4C3, FSIP1, CDHR4, PRIMPOL, NLRP12, SLC16A1, SP1, CECR2, CCSER1, ZFP41, SAXO6, TTLL10, LRPPRC, SLC2A4, STK33,
NDUFA3, OSBPL9, CCND3, PTGER3, PRKAA1, BLOC1S5, ZNF658, HDHD2, RARRES2, HTR2B, MAP2K7, SLC6A13, B3GALT5, MXRA8, GBX2, VWF, EVA1B, ATG2B, PAQR8, TAS2R1, ATP11C, QRSL1, GALE, PYROXD2, ZC3H12C,
PARP2, COL13A1, NSMAF, SPR, MYO1A, RNF13, CDNF, TEX11, ZNRF4, OR1M1, SLC11A2, NFATC2IP, TAS2R60, CAVIN1, PRRG4, RGS5, CASP4, TTC36, HOXD10, USP25, ARHGAP28, IRF1, LRCOL1, DDX47, FGFR3,
CYP27A1, ZCCHC24, KLF7, MCM8, ACSS2, CARNS1, TRPM6, MS4A8, CFAP107, DNAJC3, PPARD, LCAT, ADGRE5, ORMDL2, PCM1, UTS2B, PLCB4, KIF13A, TCF12, NMRAL1, PILRA, LSAMP, OR6F1, SLC15A4, DKK4,
COP1, OR7C2, USH2A, LMF1, UBXN7, CCR4, LVRN, PYGB, PKN3, KAT5, TMBIM4, SNX32, PODXL2, GYS2, GP2, CD55, AKR1C3, CYP2J2, B3GNT5, RAD9B, BTN2A2, AMIGO2, GFER, TEX26, ABCD3,
OR52J3, UBE2U, SCG3, ATP13A4, CAPNS1, VMO1, LGI4, SLC6A16, NRSN1, LGALS3BP, ACLY, MAGEH1, EMB, SKIDA1, CHRNA9, DBP, STARD9, ZSWIM2, LYPLA1, PLCB2, ZFPM2, ACTBL2, RINL, SPRYD7, FOXRED2,
CEP162, PHLPP1, TM9SF4, SYCE2, KISS1R, EFS, PCID2, WDR31, AHCYL2, DIAPH3, ATPAF2, MPI, TCIRG1, TNS1, GSDMD, PAPPA2, MVB12B, C16orf54, STEAP2, RAD51D, USP35, EMC8, OR52B4, TPRKB, HEPACAM,
CERS2, MKI67, PRSS41, OR9A2, METTL26, GRIK4, VSIG10, PLEKHA8, NRN1L, IL27RA, CFAP70, IPO8, GALNT17, EPAS1, MUM1, MIER3, AZIN2, CCL25, NT5C3A, AGO3, SELENOP, CFAP300, NOTCH2, S100A1, IVD,
USP54, KCNH8, CRYAB, ONECUT1, TRIM6-TRIM34, CLASP2, VIM, HES7, FCHSD2, RPS17, DNAI7, ARHGEF1, PTGER1, PALS1, CAPRIN2, DTX1, C1QL2, TTYH2, KCNN3, CR1L, TYMP, ZFP91, BCAN, TAS2R46, VEGFA,
ZNF692, TMPRSS11F, TPRA1, PTGDS, IL17RB, NSUN3, SLC25A39, SLC7A5, GAB1, THADA, MMP10, SORD, SACM1L, KIAA1328, UCK1, CLEC14A, NFYC, KLK6, PPP1R3A, ARHGEF10, ANKRD44, KLF2
